# Golgi reassembly

Organism: Bos taurus
Source: Gene Ontology annotations
Aspect: biological process
Evidence codes: IEA electronic annotation

The reformation of the Golgi following its breakdown and partitioning contributing to Golgi inheritance.

Genes annotated directly (1):
- YWHAZ (tyrosine 3-monooxygenase/tryptophan 5-monooxygenase activation protein zeta): involved in, IEA

Identifier: GO:0090168
Synonyms: Golgi apparatus reassembly
Parent terms: is a Golgi organization; is a cellular component assembly; part of Golgi inheritance
